Set: monoacylglycerol catabolic process
Species: Homo sapiens
Database: Harmonizome dataset GO Biological Process Annotations 2025
Link: http://amigo.geneontology.org/amigo/term/GO:0052651
Set type: biological process
Association: gene-biological process associations from curated gene annotations
Measurement: association by literature curation

Genes (7):
- ABHD12 (abhydrolase domain containing 12, lysophospholipase)
- ABHD12B (abhydrolase domain containing 12B)
- ABHD16A (abhydrolase domain containing 16A, phospholipase)
- MGLL (monoglyceride lipase)
- ABHD16B (abhydrolase domain containing 16B)
- ABHD6 (abhydrolase domain containing 6, acylglycerol lipase)
- FA2H (fatty acid 2-hydroxylase)
